Organism: Homo sapiens
Source: Alliance of Genome Resources disease annotations
Evidence codes: IAGP association of genotype and phenotype

Associated genes (1):
- KIF5B (kinesin family member 5B): implicated, IAGP

Disease: kyphomelic dysplasia, Itai-Ikegawa type
A bone development disease characterized by small thorax, bent long bones, short stature, and common facial dysmorphisms that has material basis in heterozygous mutation in the KIF5B gene on chromosome 10p11.
Identifier: DOID:0070799
Synonyms: KDII
Parent terms: is a autosomal dominant disease; is a bone development disease; is a Craniofacial Abnormalities
